Relations of Homo sapiens SORCS1 in MSigDB transcription factor motif sets, through Pathway Commons

SORCS1 has its expression controlled by ESRRA; HNF1A; HNF4A; LEF1; MAZ; MECOM; MYOG; RORA.